FBT-A05
Homo sapiens, DGIdb

Targets (4):
- CD3E (CD3 epsilon subunit of T-cell receptor complex): modulator; ChEMBL
- MS4A1 (membrane spanning 4-domains A1): modulator; ChEMBL, TTD
- CD3D (CD3 delta subunit of T-cell receptor complex): modulator; ChEMBL
- CD3G (CD3 gamma subunit of T-cell receptor complex): modulator; ChEMBL
